Organism: Homo sapiens
Source: miEAA, HMDD precursor

microRNAs (6):
- hsa-let-7d
- hsa-mir-103a-2
- hsa-mir-130b
- hsa-mir-146b
- hsa-mir-26b
- hsa-mir-29c

microRNA set: Reproductive System Disease
